Anti-inflammatory macrophage, Spleen
Mus musculus, CellMarker 2.0

Papers: Splenic Ly6Chi monocytes are critical players in dystrophic muscle injury and repair. JCI insight 2019 (PMID 31874104)
Tissue: Spleen
Condition: normal

Marker genes (1):
- Mrc1 (mannose receptor, C type 1): reported as CD206; experiment (PMID 31874104)
